Organism: Mus musculus
Source: TransmiR v3, literature

Activated microRNAs (5):
- mmu-mir-144: PMID 27837403
- mmu-mir-451a: PMID 27837403
- mmu-mir-142: PMID 27837403
- mmu-mir-223: PMID 27837403
- mmu-mir-451b: PMID 27837403

Repressed microRNAs (1):
- mmu-mir-183: PMID 24556500

Transcription factor: Gata3 (GATA binding protein 3)
